Organism: Saccharomyces cerevisiae S288C
Source: Alliance of Genome Resources disease annotations
Evidence codes: IEA electronic annotation

Associated genes (1):
- KGD1 (alpha-ketoglutarate dehydrogenase KGD1): implicated via orthology, IEA based on OGDH (Hsa), Ogdh1 (Dme)

Disease: oxoglutarate dehydrogenase deficiency
An amino acid metabolic disorder that is characterized by infantile and pediatric onset basal ganglia-associated movement disorders, hypotonia, developmental delays, ataxia, and seizures and that has material basis in homozygous mutation in the oxoglutarate dehydrogenase gene (OGDH) on chromosome 7p13.
Identifier: DOID:0081326
Synonyms: 2-alpha-ketoglutarate dehydrogenase deficiency; 2-ketoglutarate dehydrogenase deficiency; alpha-ketoglutarate dehydrogenase deficiency; ALPHA-KGD DEFICIENCY; OGDHD; OGDH-RELATED DISORDER
Parent terms: is a autosomal recessive disease; is a amino acid metabolic disorder
